# Sodium Ion Transport (GO:0006814)

Organism: Homo sapiens
Source: Enrichr library GO Biological Process 2026
Set type: genes annotated to a Gene Ontology biological process
Resource: http://www.geneontology.org/

Genes (106):
SCNN1G TPCN2 SLC24A3 SLC4A4 SLC17A2 SCN1A SCN10A SCNN1B SLC6A3 SLC8A2 UNC79 SLC5A8 GRIN2A SLC9A1 CATSPER3 SLC9A2 SCN11A SLC9A6 SLC6A6 SLC6A9 SLC6A11 NDUFA9 SLC17A4 SCN7A SLC12A1
SLC6A8 GRIN1 SLC5A12 SLC5A5 ASIC4 SLC9A3 SLC12A3 ATP1A4 ASIC3 SLC23A1 ASIC1 SLC6A16 SCNN1D SCN4A SLC9B2 ATP1A2 SLC4A9 SCN2A SLC4A8 SLC6A5 HCN1 SCN8A SLC6A18 SLC6A2 CNGA1
ATP1B3 ANO6 CNGA4 SLC6A13 FGF13 SLC6A19 SLC9A4 SCN4B SLC6A7 SLC4A11 SLC24A4 SLC24A1 SLC9A5 SCNN1A SLC6A17 ASIC2 SLC8A1 KCNK1 SLC6A15 SLC34A3 SLC6A1 SLC6A12 TMEM43 HCN2 CNGB1
PKD2L1 SLC13A1 PKD2 SCN3B NALCN SLC17A3 SLC38A7 SCN1B HCN3 SLC6A20 ATP1B1 SCN9A SLC8A3 SLC9A8 SLC9A7 SLC6A4 SLC6A14 NALF1 SLC5A6 ATP1A1 SLC9A9 SCN3A HCN4 UNC80 ASIC5
SCN5A CATSPER4 SLC12A2 CNGA2 WNK4 SLC24A2
